Organism: Bos taurus
Source: Gene Ontology annotations
Aspect: cellular component
Evidence codes: IBA biological aspect of ancestor; IEA electronic annotation; ISS sequence or structural similarity

Genes annotated directly (2):
- BAX (BCL2 associated X, apoptosis regulator): part of, ISS
- PLEKHA7 (pleckstrin homology domain containing A7): part of, IBA; IEA

Genes annotated directly: part of, IEA (4):
- ADAM10 (ADAM metallopeptidase domain 10)
- BAK1 (BCL2 antagonist/killer 1)
- PDZD11 (PDZ domain containing 11)
- TSPAN33 (tetraspanin 33)

Further genes annotated to more specific terms (15):
A0A3Q1ME66, C5, C6, C7, C8A, C8B, C8G, C9, PPIF, SLC25A31, SLC25A4, SLC25A5, SLC25A6, SPG7, VDAC1

GO term: pore complex
A protein complex providing a discrete opening in a membrane that allows the passage of gases and/or liquids.
Identifier: GO:0046930
Synonyms: pore
Parent terms: is a membrane protein complex
Child terms with annotated genes: membrane attack complex (7); mitochondrial permeability transition pore complex (9)
